Norovirus Hu/Norwalk/10051/2009/VNM capsid protein VP1 (gene: VP1)
Homo sapiens, Enrichr library Virus-Host PPI P-HIPSTer 2020

Set type: human proteins that interact, or are predicted to interact, with a virus or viral protein
Resource: http://phipster.org/

Genes (53):
- NPM1 (nucleophosmin 1)
- YWHAQ (tyrosine 3-monooxygenase/tryptophan 5-monooxygenase activation protein theta)
- ITGA4 (integrin subunit alpha 4)
- PSMB9 (proteasome 20S subunit beta 9)
- TERF1 (telomeric repeat binding factor 1)
- CD8A (CD8 subunit alpha)
- ERBB2 (erb-b2 receptor tyrosine kinase 2)
- SUMO2 (small ubiquitin like modifier 2)
- GRB2 (growth factor receptor bound protein 2)
- UBC (ubiquitin C)
- UBD (ubiquitin like modifier D)
- EGFR (epidermal growth factor receptor)
- NFKB1 (nuclear factor kappa B subunit 1)
- ERBB3 (erb-b2 receptor tyrosine kinase 3)
- AP2A1 (adaptor related protein complex 2 subunit alpha 1)
- PSMB6 (proteasome 20S subunit beta 6)
- HSPA5 (heat shock protein family A (Hsp70) member 5)
- MSN (moesin)
- SUMO1 (small ubiquitin like modifier 1)
- THBS1 (thrombospondin 1)
- CSNK2A1 (casein kinase 2 alpha 1)
- B2M (beta-2-microglobulin)
- YWHAG (tyrosine 3-monooxygenase/tryptophan 5-monooxygenase activation protein gamma)
- CDK2 (cyclin dependent kinase 2)
- IGSF8 (immunoglobulin superfamily member 8)
- CTNNB1 (catenin beta 1)
- EP300 (EP300 lysine acetyltransferase)
- VCAM1 (vascular cell adhesion molecule 1)
- EZR (ezrin)
- LGALS1 (galectin 1)
- YWHAZ (tyrosine 3-monooxygenase/tryptophan 5-monooxygenase activation protein zeta)
- SRC (SRC proto-oncogene, non-receptor tyrosine kinase)
- TARS1 (threonyl-tRNA synthetase 1)
- STAT1 (signal transducer and activator of transcription 1)
- FN1 (fibronectin 1)
- TRIM21 (tripartite motif containing 21)
- SQSTM1 (sequestosome 1)
- RELA (RELA proto-oncogene, NF-kB subunit)
- ATM (ATM serine/threonine kinase)
- YWHAB (tyrosine 3-monooxygenase/tryptophan 5-monooxygenase activation protein beta)
- YWHAE (tyrosine 3-monooxygenase/tryptophan 5-monooxygenase activation protein epsilon)
- LILRB1 (leukocyte immunoglobulin like receptor B1)
- SFN (stratifin)
- GRK2 (G protein-coupled receptor kinase 2)
- HLA-A (major histocompatibility complex, class I, A)
- TRIB3 (tribbles pseudokinase 3)
- STAT3 (signal transducer and activator of transcription 3)
- TERF2 (telomeric repeat binding factor 2)
- ENO1 (enolase 1)
- BRCA1 (BRCA1 DNA repair associated)
- APP (amyloid beta precursor protein)
- PIK3R1 (phosphoinositide-3-kinase regulatory subunit 1)
- YWHAH (tyrosine 3-monooxygenase/tryptophan 5-monooxygenase activation protein eta)
